GO term: GDP binding
Species: Saccharomyces cerevisiae S288C
Database: Gene Ontology annotations
Description: Binding to GDP, guanosine 5'-diphosphate.
Identifier: GO:0019003
Parent terms: is a guanyl ribonucleotide binding; is a anion binding
Aspect: molecular function
Evidence codes: IDA direct assay; IPI physical interaction; NAS non-traceable author statement

Genes annotated directly (2):
- TEF1 (translation elongation factor EF-1 alpha): enables, IDA PMID:17925388
- TEF2 (translation elongation factor EF-1 alpha): enables, IDA PMID:17925388

Complexes and other annotated entities (3):
- Elongation Factor eEF1 complex, variant CAM1: enables, IPI PMID:3528160
- Elongation Factor eEF1 complex, variant TEF4: enables, IPI PMID:3528160
- G protein heterotrimer: enables, NAS PMID:12960402
